GO term: establishment of localization in cell
Species: Rattus norvegicus
Database: Gene Ontology annotations
Description: Any process, occurring in a cell, that localizes a substance or cellular component. This may occur via movement, tethering or selective degradation.
Identifier: GO:0051649
Synonyms: establishment of localisation in cell
Parent terms: is a establishment of localization; part of cellular localization
Child terms with annotated genes: serotonin secretion by mast cell (2); histamine secretion by mast cell (7); serotonin secretion by platelet (3); platelet degranulation (7); neurotransmitter secretion (96); synaptic vesicle exocytosis (63); iron import into cell (9); insulin secretion involved in cellular response to glucose stimulus (17); synaptic vesicle recycling (70); leukocyte degranulation (39); intracellular transport (1213); protein insertion into mitochondrial membrane (14); establishment of spindle localization (55); establishment of vesicle localization (113); establishment of centrosome localization (7); establishment of Golgi localization (8); establishment of ER localization (1); substrate localization to autophagosome (8); protein secretion by platelet (1); synaptic vesicle lumen acidification (20); neurotransmitter loading into synaptic vesicle (10); neurotransmitter reuptake (18); somato-dendritic dopamine secretion (1); synaptic vesicle cycle (167); microtubule plus-end directed mitotic chromosome migration (1); postsynaptic neurotransmitter receptor cycle (4); presynaptic endocytosis (64); postsynaptic endocytosis (13)
Aspect: biological process
Further genes annotated only to more specific terms: 1494
Evidence codes: IBA biological aspect of ancestor; IEA electronic annotation; IMP mutant phenotype; ISO sequence orthology

Genes annotated directly (5):
- Zwint (ZW10 interacting kinetochore protein): involved in, IBA; ISO
- Rab44 (RAB44, member RAS oncogene family): involved in, IEA
- Prima1 (proline rich membrane anchor 1): acts upstream of or within, ISO
- Grik5 (glutamate ionotropic receptor kainate type subunit 5): involved in, IMP PMID:12878702
- Grn (granulin precursor): involved in, IEA
